Organism: Homo sapiens
Source: miEAA, miRTarBase mature

microRNAs (25):
hsa-let-7a-5p, hsa-miR-130b-5p, hsa-miR-10a-5p, hsa-miR-4421, hsa-miR-3065-5p, hsa-miR-627-3p, hsa-let-7b-5p, hsa-miR-548al, hsa-miR-148b-3p, hsa-miR-339-5p, hsa-miR-4742-5p, hsa-miR-4445-3p, hsa-miR-6732-3p, hsa-miR-548as-3p, hsa-miR-4684-5p, hsa-miR-5699-3p, hsa-miR-196a-3p, hsa-miR-216b-5p, hsa-miR-10b-5p, hsa-miR-4753-3p, hsa-miR-98-5p, hsa-miR-375-3p, hsa-miR-3926, hsa-miR-8063, hsa-miR-548s

microRNA set: C1GALT1
